Organism: Homo sapiens
Source: Harmonizome dataset DisGeNET Gene-Disease Associations
Set type: disease
Association: gene-disease associations curated from genetic association studies
Measurement: genetic association by data aggregation from genome-wide association and other genetic association studies

Genes (399):
ABCB1, ABCC2, ABCG2, ACE, ACTB, ADAMTS1, ADGRE2, ADGRE5, AGER, AHI1, AHSA1, AIMP2, AKAP12, AKR1A1, AKR1B1, AKT1, ALDH1A1, ALPK1, AMFR, ANG, ANGPT4, ANGPTL1, ANPEP, ANXA3, ANXA5,
APRT, ARF6, ARFIP1, ARHGEF7, ARL4C, ASCC1, ATF4, ATM, ATR, BCL2, BCL2L1, BGLAP, BGN, BRAF, CAD, CASP2, CASP3, CASP8, CAV1, CCL2, CCL5, CCN2, CCND1, CD226, CD274,
CD36, CD40, CD44, CDC123, CDK5R1, CDKN1A, CDKN2A, CDKN2B, CER1, CHST3, CILK1, CLDN2, CLU, CMA1, CNBP, COL1A1, COL1A2, COLQ, CPE, CREB3L1, CREB3L2, CREG1, CRK, CSF1R, CSF2,
CST3, CTAG1A, CTAG1B, CTNNB1, CUX1, CXCL11, CXCL14, CXCL8, DDIT3, DDX53, DECR1, DLD, DPYD, DPYS, E2F1, EBP, EGFR, EGR1, ELK1, EPHA3, EPHB2, EPHB4, ERBB2, ETV4, ETV6,
EWSR1, F3, FADD, FBLN1, FBXW11, FGF1, FGF2, FLI1, FLNA, FLT1, FN1, FOS, FOSB, FOXC2, FOXP3, FUS, GAL, GCG, GDF10, GFAP, GGH, GJA1, GLB1, GLIS3, GLO1,
GORASP1, GP6, GPI, GPX4, GRAP2, GSK3B, GSTK1, HCCS, HCLS1, HDAC1, HDAC9, HEATR3, HGF, HIF1A, HK1, HLA-C, HMGA2, HPRT1, HPSE, HRAS, HSP90AA1, HSPA14, HSPA1A, HSPA1B, HSPA4,
HSPA5, HSPB1, HSPB2, HSPB3, HSPD1, HSPG2, ICAM1, IDH1, IFNA1, IFNA13, IFNB1, IFNG, IGF1, IGF1R, IGF2, IL10, IL15, IL17A, IL1A, IL1B, IL2, IL2RB, IL6, INSL6, IRF9,
ITGA2, ITGA5, ITGAM, ITGB3, JAG1, JAK1, JUN, JUNB, JUND, KCNH4, KCNH8, KDR, KHSRP, KIF5B, KITLG, KLRC4-KLRK1, KLRK1, KMT2A, LAG3, LAMTOR1, LDLR, LIMK2, LPA, LPAR2, LPAR5,
LRIF1, LRP6, MAFB, MAP2K1, MAP2K7, MAP3K1, MAP3K20, MAP3K5, MAPK1, MAPK14, MAPK8, MAU2, MCRS1, MDM2, MDM4, MET, MFAP1, MIA, MIB1, MINK1, MKI67, MLANA, MLKL, MLLT1, MMP1,
MMP13, MMP14, MMP2, MMP25, MMP3, MMP9, MNS1, MSH2, MTAP, MTF1, MUC4, MYC, NAMPT, NCKIPSD, NCOA7, NES, NEUROD1, NF1, NFKB1, NGF, NME2, NR2E1, NR3C1, NRAS, NTRK3,
ODC1, PAEP, PAK1, PAM, PARP1, PC, PCLAF, PDGFB, PDGFRB, PDLIM5, PDX1, PDXP, PGF, PGPEP1, PIK3CA, PIK3CB, PIK3CD, PIK3CG, PIN1, PLAT, PLAU, PLG, POLD3, POLDIP2, POTEF,
POU5F1, PRDM1, PRDX1, PRKCA, PRKCB, PROM1, PRRT2, PSAP, PSIP1, PTEN, PTGES3, PTGS2, PTK2, PTK7, PTX3, PVR, PXN, PYCARD, RAC1, RAC2, RAD17, RAD51, RAD51B, RAF1, RALBP1,
RAP1A, RBM5, RECK, RELA, RET, REV1, RHBDF1, RHBDF2, RIF1, RIPK1, RIPK3, RNF19A, RNMT, ROR1, ROS1, RRAS, RRM2, RSPO2, RTL1, SDC1, SDC2, SERPINB2, SERPINE1, SETD2, SIGLEC7,
SLC12A9, SLC26A2, SLC39A13, SLCO6A1, SLFN5, SLTM, SMAD2, SMARCB1, SMPD1, SMYD3, SNRPE, SOX2, SOX21, SP1, SPRY2, SPZ1, STAT1, STAT2, STK3, STS, SYN1, SYT1, TAFAZZIN, TAT, TBC1D9,
TBPL1, TBX3, TBX5, TCF3, TCL1B, TEK, TERF2, TERT, TFPI2, TGFB1, TGFB2, THBS1, TIMP1, TIMP2, TMED10, TMSB4X, TNC, TNF, TNFRSF13C, TNFRSF1A, TNFRSF1B, TNFSF10, TNFSF15, TOP1, TP53,
TP53BP1, TP63, TPSAB1, TPT1, TRAF2, TRIM59, TRPV1, TTL, TTLL1, TXN, TYK2, UCN, UQCRFS1, VEGFA, VEGFC, VPS51, VTN, WFDC1, WNK1, WWOX, XPA, ZFP57, ZHX2, ZNF398

Set: Fibrosarcoma
Link: https://www.disgenet.org/browser/0/1/0/C0016057
